Organism: Homo sapiens
Source: Harmonizome dataset Pathway Commons Protein-Protein Interactions
Set type: interacting protein
Association: protein-protein associations from low-throughput or high-throughput protein-protein interaction data
Measurement: association by data aggregation

Genes (2):
NRF1, PPM1F

Set: FAM161A
family with sequence similarity 161, member A. This gene belongs to the FAM161 family. It is expressed mainly in the retina. Mouse studies suggested that this gene is involved in development of retinal progenitors during embryogenesis, and that its activity is restricted to mature photoreceptors after birth. Mutations in this gene cause autosomal recessive retinitis pigmentosa-28. Alternatively spliced transcript variants have been identified.[provided by RefSeq, Jan 2011] (NCBI Entrez Gene Database, 84140)
Link: http://www.ncbi.nlm.nih.gov/gene/84140
